Organism: Homo sapiens
Source: miEAA, miRTarBase mature

microRNAs (16):
hsa-miR-6858-3p, hsa-miR-7-5p, hsa-let-7b-5p, hsa-miR-6134, hsa-miR-5196-5p, hsa-miR-218-5p, hsa-miR-323a-5p, hsa-miR-4786-3p, hsa-miR-671-5p, hsa-miR-193b-3p, hsa-miR-3689d, hsa-miR-324-5p, hsa-miR-4747-5p, hsa-miR-6851-5p, hsa-miR-4709-3p, hsa-miR-26b-5p

microRNA set: DNAJC11
